# Endothelial cells, NA

Organism: Mus musculus
Source: singleCellBase
Tissue: NA

Markers, PMID 32355025 (1):
Pecam1

Markers, PMID 32355025 (2):
Prox1, Pecam1

Markers, PMID 33298926 (1):
Pecam1

Subtypes: Lymphatic endothelial cells (LECs)
Papers: Regenerative potential of prostate luminal cells revealed by single-cell analysis | TGFbeta-blockade uncovers stromal plasticity in tumors by revealing the existence of a subset of interferon-licensed fibroblasts
